Gene list: Negative regulators of RIG-I/MDA5 signaling
Species: Homo sapiens
Database: Harmonizome dataset Reactome Pathways 2014
Link: http://www.reactome.org/PathwayBrowser/#/R-HSA-936440
Set type: pathway

Genes (33):
NLRX1, UBA7, UBA52, RNF125, IRF3, UBE2K, UBE2D2, IFIH1, IKBKE, RNF135, TBK1, NLRC5, UBC, TRAF3, OTUD5, ATG5, HERC5, RIGI, PCBP2, ITCH, UBE2L6, RPS27A, UBE2D1, TAX1BP1, UBE2D3,
TNFAIP3, ISG15, MAVS, CYLD, ATG12, UBB, TRIM25, PIN1
